# ZBTB5 (zinc finger and BTB domain containing 5)

Organism: Homo sapiens
Source: ChEA3, GTEx co-expression library
Content: the 300 genes whose expression follows the factor's most closely across GTEx samples

Co-expressed genes (300):
SACK1H, CCDC120, ESRP2, EVPL, EPHA1, GRHL1, TMEM184A, RAB25, RIPK4, LAD1, PTK6, C6orf132, RHOV, GID8, CRYBG2, TMEM79, EPS8L1, PHLDB3, IQANK1, RREB1, PLEKHN1, PKP3, GRHL3, MAB21L4, SDC1,
GRB7, NCCRP1, TMEM40, PROM2, EVPLL, SCEL, DHRS1, MAL2, ZBTB7C, LYPD3, CRYBG1, S100A14, ZDHHC5, SOWAHC, TACSTD2, GPR87, EPS8L2, TTC22, NECTIN4, SH2D3A, ESRP1, HES2, RARG, PPL, NMU,
ARHGEF5, KLK11, EPHA2, SPINT1, ZNF185, REEP4, PHACTR4, TPRXL, BNIPL, LY6D, SULT2B1, S100A16, PRRG4, IRF6, CRB3, CDCP1, CLIC3, USP6NL, ENDOU, RAB38, RCC2, IGSF3, NIPAL1, SH3GL1, C19orf33,
GPR157, GRHL2, KDF1, ALS2CL, JUP, TRIM29, RNF222, FAM135A, CAPN1, F11R, CARD14, ZDHHC13, RAET1E, KLF5, RCOR1, GTF3C2, ZNF431, GJB5, DUOXA1, SACK1G, CELSR1, ZNF212, SFN, CHMP4C, TTLL12,
SUDS3, VSIG10L, EDAR, CAPNS2, BARX2, SACK1F, SLURP1, ALDH3B2, CTNND1, C15orf62, TPRG1, AQP3, OVOL1, STK24, SGPL1, LINC02178, IVL, RHOD, DTX2, LINC02560, CNFN, CYSRT1, STAP2, GLTP, ARF6,
CERS3, CWH43, FRRS1, IL1RN, CALML3, C1orf116, SEMA3F, NIBAN2, PGLYRP3, TRIM16, N4BP3, USH1G, ZSWIM4, CBLC, DSG1-AS1, RNF225, MIR205HG, EPHX3, A2ML1, SOX15, TP53AIP1, IPPK, GSTP1, CLCA2, IL20RB,
RDH13, RELCH, ZNF823, PTBP3, GPBP1L1, ZNF750, DAPL1, NECTIN1, MPZL3, SMAGP, GSDMC, DGKA, GNA15, CD164L2, PARD6G, FAM110C, LINC00958, SDR42E1, TMEM134, OR7E91P, TBX6, MAPK13, EIF6, ATAD2B, LRBA,
CSTA, SACK1C, OTULIN, SERTAD2, TMPRSS11GP, IL18, RBBP8NL, PPP1R13L, MTA2, AFDN, ERBB2, SCRIB, ESPL1, DSG3, WDR26, KRT78, RAPGEFL1, IL36R, MPZL2, FZD10, PIGN, PYM1, SACK1B, RNF223, ZNF121,
TMPRSS11F, ABTB3, PAX9, YOD1, TMEM254, PLD2, ARHGEF35, PGAP2, TBC1D10A, HNRNPA1P33, SEMA4B, VAV3, ACOX3, INAVA, ARHGEF19, SEC24C, SPINK5, NFE2L2, MYO5B, TP63, KRT5, SERPINB5, RAET1L, SCARNA17, TGM1,
AMMECR1, CDCA4, MACC1, CRABP2, CLINT1, BMAL2, SRD5A1, PERP, KRT15, PADI1, MALL, CDC42BPG, DENND2C, KLF3, MREG, RABGGTA, ATG9B, ARL4D, KLK8, GGT6, TMPRSS11BNL, PKP1, OTOP3, EFNA4, ZNF440,
SERPINB13, PLA2G3, VAMP8, DSC2, CSTB, ARK2N, PGM2, TDG, PPP4R3A, NELFA, KRT4, TICAM1, HOXB1, RHBDL2, RIOK3, SAMD5, CDH1, TET3, BICD2, TUFT1, GJB3, GIPC1, MUC21, RPS6KB2, VPS4B,
MVK, TFAP2C, CRCT1, TGM3, MROH6, TMPRSS11B, ADGRF4, BICDL2, TMEM154, EHF, CRNN, FBXO46, LINC00885, GBP6, BARD1, SLK, KMT5A, KLF8, CCDC137, PRDM1, KRT13, TFAP2A, ZNF207, DSC3, SERPINB2
